5-methyltetrahydropteroyltriglutamate-homocysteine S-methyltransferase activity
Dictyostelium discoideum, Gene Ontology annotations

Catalysis of the reaction: 5-methyltetrahydropteroyltri-L-glutamate + L-homocysteine = L-methionine + tetrahydropteroyltri-L-glutamate.

Identifier: GO:0003871
Synonyms: cobalamin-independent methionine synthase activity
Parent terms: is a S-methyltransferase activity
Aspect: molecular function
Evidence codes: IBA biological aspect of ancestor; IEA electronic annotation; ISS sequence or structural similarity

Genes annotated directly (2):
- DDB_G0267834 (hypothetical protein): enables, IEA; IBA
- DDB_G0279211 (cobalamin-independent methionine synthase): enables, IEA; ISS; IBA
